Organism: Homo sapiens
Source: Alliance of Genome Resources disease annotations
Evidence codes: IAGP association of genotype and phenotype; IEA electronic annotation

Associated genes (1):
- MESP2 (mesoderm posterior bHLH transcription factor 2): implicated via orthology, IEA based on Mesp2 (Mmu) | implicated, IAGP

Disease: spondylocostal dysostosis 2
A spondylocostal dysostosis that has material basis in homozygous or compound heterozygous mutation in the MESP2 gene on chromosome 15q26.1.
Identifier: DOID:0112362
Synonyms: MESP2-RELATED CONDITION; SCDO2; spondylocostal dysostosis 2, autosomal recessive; spondylocostal dysostosis type 2
Parent terms: is a Spondylocostal Dysostosis, Autosomal Recessive
